3-dehydroquinate synthase activity
Nakaseomyces glabratus CBS 138, Gene Ontology annotations

Catalysis of the reaction: 7-phospho-2-dehydro-3-deoxy-D-arabino-heptonate = 3-dehydroquinate + phosphate.

Identifier: GO:0003856
Parent terms: is a carbon-oxygen lyase activity, acting on phosphates
Aspect: molecular function
Evidence codes: IEA electronic annotation

Genes annotated directly (1):
- CAGL0M11484g: enables, IEA
